# negative regulation of mitotic metaphase/anaphase transition

Organism: Aspergillus nidulans FGSC A4
Source: Gene Ontology annotations
Aspect: biological process
Evidence codes: IEA electronic annotation

Any process that stops, prevents, or reduces the frequency, rate or extent of the cell cycle process in which a cell progresses from metaphase to anaphase during mitosis, triggered by the activation of the anaphase promoting complex by Cdc20/Sleepy homolog which results in the degradation of Securin.

Genes annotated directly (2):
- ANIA_02511 (spindle checkpoint protein MAD2): involved in, IEA
- skpA (SCF ubiquitin ligase subunit skpA): involved in, IEA

Further genes annotated to more specific terms (8):
ANIA_09435, ANIA_05815, ANIA_03946, bimG, ANIA_02439, ANIA_04085, ANIA_00696, ANIA_02927

Identifier: GO:0045841
Synonyms: down regulation of mitotic metaphase/anaphase transition; down-regulation of mitotic metaphase/anaphase transition; downregulation of mitotic metaphase/anaphase transition
Parent terms: is a regulation of mitotic metaphase/anaphase transition; is a negative regulation of mitotic nuclear division; is a negative regulation of mitotic cell cycle phase transition; is a negative regulation of metaphase/anaphase transition of cell cycle; is a negative regulation of mitotic sister chromatid separation
Regulates: negatively regulates metaphase/anaphase transition of mitotic cell cycle
Child terms with annotated genes: mitotic spindle assembly checkpoint signaling (9)
